GO term: myeloid dendritic cell differentiation
Species: Xenopus tropicalis
Database: Gene Ontology annotations
Description: The process in which a monocyte acquires the specialized features of a dendritic cell, an immunocompetent cell of the lymphoid and hemopoietic systems and skin.
Identifier: GO:0043011
Parent terms: is a myeloid dendritic cell activation; is a myeloid leukocyte differentiation; is a dendritic cell differentiation
Aspect: biological process
Evidence codes: ISS sequence or structural similarity

Genes annotated directly (1):
- batf (basic leucine zipper transcription factor, ATF-like): acts upstream of or within, ISS
